protein serine/threonine kinase inhibitor activity
Xenopus tropicalis, Gene Ontology annotations

Binds to and stops, prevents or reduces the activity of a protein serine/threonine kinase.

Identifier: GO:0030291
Parent terms: is a protein kinase inhibitor activity
Child terms with annotated genes: cyclin-dependent protein serine/threonine kinase inhibitor activity (10); cAMP-dependent protein kinase inhibitor activity (8); calcium-dependent protein kinase inhibitor activity (1)
Aspect: molecular function
Evidence codes: IBA biological aspect of ancestor; IEA electronic annotation

Genes annotated directly (2):
- inka1 (inka box actin regulator 1): enables, IEA; IBA
- inka2 (inka box actin regulator 2): enables, IEA; IBA

Genes annotated directly: enables, IBA (4):
deptor, deptorl, prex1, prex2

Further genes annotated to more specific terms (19):
- ankrd42 (ankyrin repeat domain 42)
- asb8 (ankyrin repeat and SOCS box containing 8)
- camk2n2 (calcium/calmodulin-dependent protein kinase II inhibitor 2)
- cdkn1a (cyclin-dependent kinase inhibitor 1A)
- cdkn1b (cyclin-dependent kinase inhibitor 1B (p27, Kip1))
- cdkn2b (cyclin-dependent kinase inhibitor 2B)
- cdkn2c (cyclin-dependent kinase inhibitor 2C)
- cdkn2d (cyclin-dependent kinase inhibitor 2D)
- cdknx (cyclin-dependent kinase inhibitor xic1)
- hexim1 (hexamethylene bis-acetamide inducible 1)
- LOC100488442 (ankyrin repeat domain-containing protein 63)
- LOC101733718 (cAMP-dependent protein kinase inhibitor beta)
- pkia (protein kinase (cAMP-dependent, catalytic) inhibitor alpha)
- pkib (protein kinase (cAMP-dependent, catalytic) inhibitor beta)
- pkig (protein kinase (cAMP-dependent, catalytic) inhibitor gamma)
- prkar1a (protein kinase cAMP-dependent type I regulatory subunit alpha)
- prkar1b (protein kinase, cAMP-dependent, regulatory subunit type I beta)
- prkar2a (protein kinase, cAMP-dependent, regulatory subunit type II alpha)
- prkar2b (protein kinase, cAMP-dependent, regulatory subunit type II beta)
